Organism: Homo sapiens
Source: Alliance of Genome Resources disease annotations
Evidence codes: IAGP association of genotype and phenotype

Associated genes (1):
- RPL35 (ribosomal protein L35): implicated, IAGP

Disease: Diamond-Blackfan anemia 19
A Diamond-Blackfan anemia that has material basis in heterozygous mutation in the RPL35 gene on chromosome 9q33.3.
Identifier: DOID:0111886
Synonyms: DBA19; RPL35-RELATED CONDITION; RPL35-related Diamond-Blackfan anemia
Parent terms: is a autosomal dominant disease; is a Diamond-Blackfan anemia
